# Abnormal Anogenital Distance MP:0005189

Organism: Mus musculus
Source: Enrichr library MGI Mammalian Phenotype Level 4 2024
Set type: genes associated with a phenotype
Resource: http://www.informatics.jax.org/

Genes (13):
- Ar (androgen receptor)
- Dhh (desert hedgehog)
- Efnb2 (ephrin B2)
- Ephb2 (Eph receptor B2)
- Fkbp4 (FK506 binding protein 4)
- Frem1 (Fras1 related extracellular matrix protein 1)
- Gnrh1 (gonadotropin releasing hormone 1)
- Gnrhr (gonadotropin releasing hormone receptor)
- Hsd17b3 (hydroxysteroid (17-beta) dehydrogenase 3)
- Kiss1 (KiSS-1 metastasis-suppressor)
- Kiss1r (KISS1 receptor)
- Lhcgr (luteinizing hormone/choriogonadotropin receptor)
- Nhlh2 (nescient helix loop helix 2)
